GO term: blood vessel development
Species: Rattus norvegicus
Database: Gene Ontology annotations
Description: The process whose specific outcome is the progression of a blood vessel over time, from its formation to the mature structure. The blood vessel is the vasculature carrying blood.
Identifier: GO:0001568
Parent terms: is a animal gross anatomical part developmental process; part of vasculature development
Child terms with annotated genes: blood vessel maturation (8); blood vessel morphogenesis (404); placenta blood vessel development (37); blood vessel endothelial cell differentiation (10); artery development (136); venous blood vessel development (19); coronary vasculature development (64); glomerulus vasculature development (21)
Aspect: biological process
Further genes annotated only to more specific terms: 459
Evidence codes: IBA biological aspect of ancestor; IEA electronic annotation; ISO sequence orthology; ISS sequence or structural similarity

Genes annotated directly (10):
- Aplnr (apelin receptor): involved in, IBA
- Bmper (BMP-binding endothelial regulator): involved in, IBA
- Ceacam1 (CEA cell adhesion molecule 1): involved in, ISS; ISO
- Col1a1 (collagen type I alpha 1 chain): acts upstream of or within, ISO | involved in, IEA; ISO
- Egfl7 (EGF-like-domain, multiple 7): involved in, ISS; ISO
- Foxf1 (forkhead box F1): involved in, IEA; ISO
- Mmp2 (matrix metallopeptidase 2): involved in, IEA
- Pten (phosphatase and tensin homolog): involved in, IBA
- Rapgef2 (Rap guanine nucleotide exchange factor 2): involved in, ISS; ISO
- Tcf7l2 (transcription factor 7 like 2): involved in, IEA; ISO

Genes annotated directly: acts upstream of or within, ISO (62):
Lox, Arpin, Fam222a, Chd7, Foxo1, Cdx4, Ccm2, Flvcr1, Hey1, Mib1, Cited2, Tie1, Mef2c, Smarca4, Cdx2, Tgfb2, Bmp4, Sox18, Chm, Gatad2a, Ptk2, Col3a1, Agt, Antxr1, Dlx3,
Shb, Sphk2, Apoe, Aldh1a2, Prop1, Map3k3, Vegfa, Sphk1, Tbx3, Dhcr7, Gja5, Plpp3, Kcnj8, Hey2, Atp7a, Fzd4, Epha2, Itgav, Agtr1a, Pkd1, Large1, Jmjd6, Mdm2, Ccdc3, Abcc9,
Hif1a, Trex1, Foxc2, Psen1, Tgfbr3, Col5a1, Foxc1, Gja4, Lama4, Agtr1b, Tbx1, Crkl

Genes annotated directly: involved in, ISO (8):
Pax6 Stra6 Foxs1 Ahr Col1a2 Npr2 Pdgfb Pdgfrb
